ZNF250 (zinc finger protein 250)
Homo sapiens, ChEA3 tissue library, osteoblast

Content: genes co-expressed with the factor in samples of this tissue

Co-expressed genes (300):
AP002962.1, H2AC8, H2BC7, H2AC11, SPATA6L, H3C11, H3C3, SLC22A25, H3C10, NRSN1, H4C11, BMP2KL, ZNF543, H3C2, MRPS30, H2AC12, TAS2R18P, H4C3, RP11-8L18.2, AP004289.1, H3C15, H3C14, H3C13, RP11-123C21.3, RP11-705C15.2,
RP11-226E21.4, H2AC19, EFCAB5, UGT1A1, DNAH14, ZNF426, H3C1, ANKAR, LHFPL5, PPEF2, TRAPPC3L, SLC24A2, H2AC17, ACAP1, RP4-597J3.1, ASPA, H2AC16, INMT, H2BC17, H2BC3, H2AC14, H2AC13, H1-4, ANKRD30BL, H4C6,
MEGF11, RPS15AP6, PLLP, PHF3, EML6, GPR137C, CCDC169, TBC1D31, ADAM32, H3C7, H4C16, RP11-551L14.4, RP11-709A23.2, GLRX5, H2BC14, MAPK9, POU5F2, C6orf163, RP1-34B20.21, RP11-453N18.1, SPATA7, SLC1A6, PCCA, HMGB1P23, CD6,
ACSM2B, PLCG2, ANGPTL3, RP11-384L8.2, H1-2, CIAO2AP1, H2BC15, RP11-160A9.3, RP11-320P11.1, AP3B2, ZNF121, ZNF277, ZSWIM1, H4C1, DELEC1, RP11-176H8.1, RIMBP3C, ACSM3, ZNF442, IRAK1BP1, ZNF141, ZNF557, H4C5, H1-5, DIP2C-AS1,
CTD-2540L5.9, H2AC21, NPAT, CTB-159G17.4, RP11-467I20.4, ARHGAP15, B4GALNT2, AC005086.3, HSPA8P19, MPPED2, H3C12, SLC25A47P1, USP3, RP11-9J18.1, FCRL5, RP1-102G20.4, RP1-27C22.1, ZNF586, ITPRID1, ERVFRD-1, SERPINA10, EVI2A, SMAD2, RP11-81B10.2, KCNJ13,
ZNF451, H4C4, H2BC13, CTD-2008O4.1, HSBP1P1, ELOBP4, RP11-277I20.2, H4C2, AC016549.1, PRR13P1, RP11-157K17.5, RPL36AP48, RP4-777G9.1, CTB-20D2.1, OMG, ZNF460, HLA-Z, NFU1P2, TEX9, TRAPPC2P2, RAB37, RP11-410C4.2, ELOA3P, ERVW-1, IL7,
VNN3P, CHCHD4P5, SLC52A3, RP11-170N16.2, TBC1D32, ZNF254, FBXO15, RP11-21M7.2, AC007327.6, RP11-1J11.1, RPS3AP42, AP000857.2, POU5F1P5, HTR3B, AC004945.1, OR3D1P, RPS26P5, AC083875.2, MKRN5P, GPR18, STON2, RP11-697N18.1, MTRNR2L10, EIF4E2P1, TAS2R9,
RP11-5N19.3, TIGD1, MARK2P8, H2BC4, TMEM14EP, PARD3, EID3, RTL1, UHRF2P1, RP11-98J23.1, SNRPGP18, PCDHGB8P, H2AC4, GLRA3, DNM1P51, SPCS1, AC000367.1, GPR22, AL358113.1, H2AC20, APOBEC4, RP11-8L18.3, RP11-254B13.4, RALGAPA1P1, CEP162,
AC093084.1, RP11-454F8.2, RP11-532F6.2, ACSM5, ENPP7P8, EFCAB12, CLPS, APLF, H2BC10, NXNL2, RP11-795J1.2, RP11-749H20.3, ICA1L, AP000769.1, RP11-144O23.22, PRDX2P3, RP11-673D15.7, PHB1P2, RP11-33B1.1, HLA-DPB2, ZNF429, TNPO1P1, ZNF876P, RP11-393I2.2, ZNF430,
RP11-666A8.11, PRDM5, ILF2P1, TAS2R30, TSPAN19, NIP7P3, RP11-2J18.1, RP11-3K24.3, RP11-484L7.2, APOL4, DNAH7, GDAP2, ZNF124, CFAP69, RP11-420B22.2, RP11-272L13.4, RP11-386I23.1, LCORL, SMG1P3, H4C14, RPS16P5, COX6CP14, RP11-162A12.3, ZNF717, CTD-2375G15.1,
RP13-461N9.2, RP11-272L13.2, H2AC15, GTF2IP7, DIPK2B, RAB5CP1, BLID, RPL17P17, KRT18P12, RP11-124L9.1, SLCO4C1, RSU1P3, RP11-430H12.2, SMG1P1, ETF1P2, SHOC1, GOLGA2P5, MS4A6A, RP11-44D5.1, SNX2P2, RP11-182I10.2, RPL18P10, AC003989.3, TBCAP2, PTBP2,
NOTCH2NLA, RP11-578F21.1, TPH2, DPH6, STXBP4, FAM133CP, RP11-768G7.1, DUTP7, EYS, CEP70, RGS9, ANAPC10P1, LIN7C, CLLU1, RP11-974F13.5, CTC-527H23.1, B3GAT1, RP11-193I22.2, ANKRD20A19P, SPATA31G1, TRAJ5, ZNF8, SUMO2P14, RP11-322D14.1, KRT8P44
